# fibroblast growth factor receptor signaling pathway

Organism: Xenopus tropicalis
Source: Gene Ontology annotations
Aspect: biological process
Evidence codes: IBA biological aspect of ancestor; IEA electronic annotation; ISS sequence or structural similarity

The series of molecular signals generated as a consequence of a fibroblast growth factor receptor binding to one of its physiological ligands.

Genes annotated directly (3):
- flrt3 (fibronectin leucine rich transmembrane protein 3): acts upstream of or within, ISS
- pax3 (paired box 3): acts upstream of or within, ISS; IEA
- pax7 (paired box 7): acts upstream of or within, IEA

Genes annotated directly: acts upstream of or within, IEA | involved in, IBA (6):
fgf19, fgf3, fgfr1, fgfr2, fgfr3, fgfr4

Genes annotated directly: involved in, IBA (20):
- churc1 (churchill domain containing 1)
- fgf1 (fibroblast growth factor 1)
- fgf10 (fibroblast growth factor 10)
- fgf16 (fibroblast growth factor 16)
- fgf2 (fibroblast growth factor 2)
- fgf20 (fibroblast growth factor 20)
- fgf22 (fibroblast growth factor 22)
- fgf23 (fibroblast growth factor 23, gene 1)
- fgf23.2 (fibroblast growth factor 23, gene 2)
- fgf4 (fibroblast growth factor 4 (heparin secretory transforming protein 1, Kaposi sarcoma oncogene))
- fgf5 (fibroblast growth factor 5)
- fgf6 (fibroblast growth factor 6)
- fgf8 (fibroblast growth factor 8)
- fgf9 (fibroblast growth factor 9)
- frs2 (fibroblast growth factor receptor substrate 2)
- frs3 (fibroblast growth factor receptor substrate 3)
- kl (klotho)
- LOC105947943
- LOC549936 (fibroblast growth factor receptor substrate 2)
- shcbp1 (SHC SH2-domain binding protein 1)

Identifier: GO:0008543
Synonyms: FGF receptor signaling pathway; FGF receptor signalling pathway; FGFR signaling pathway; fibroblast growth factor receptor signalling pathway
Parent terms: is a cell surface receptor protein tyrosine kinase signaling pathway; part of cellular response to fibroblast growth factor stimulus
